Gene set: ceacam3
Organism: Homo sapiens
Source: Harmonizome dataset GeneRIF Biological Term Annotations
Set type: biological term
Association: gene-biological term associations from literature-supported statements describing functions of genes
Measurement: association by literature curation
carcinoembryonic antigen-related cell adhesion molecule 3. This gene encodes a member of the family of carcinoembryonic antigen-related cell adhesion molecules (CEACAMs), which are used by several bacterial pathogens to bind and invade host cells. The encoded transmembrane protein directs phagocytosis of several bacterial species that is dependent on the small GTPase Rac. It is thought to serve an important role in controlling human-specific pathogens by the innate immune system. Alternatively spliced transcript variants have been described. [provided by RefSeq, Mar 2013] (NCBI Entrez Gene Database, 1084)

Genes (4):
- CEACAM3 (CEA cell adhesion molecule 3)
- SYK (spleen associated tyrosine kinase)
- CEACAM6 (CEA cell adhesion molecule 6)
- CEACAM1 (CEA cell adhesion molecule 1)
